Organism: Schizosaccharomyces pombe
Source: Gene Ontology annotations
Aspect: molecular function
Evidence codes: IBA biological aspect of ancestor; IPI physical interaction; ISS sequence or structural similarity

Genes annotated directly (4):
- cwf2 (active spliceosome conformation promoter Cwf2): enables, ISS; IBA
- cwf5 (Prp19 complex subunit, RNA-binding Cwf5): enables, IBA
- mmi1 (YTH family RNA-binding protein Mmi1): enables, IPI with mei4 PMID:29424342
- nab2 (poly(A)-binding protein Nab2): enables, IPI with rpl3002 (part of negative regulation of mRNA catabolic process) PMID:24081329

Further genes annotated to more specific terms (6):
- prp2 (U2 small nuclear RNA auxiliary factor small subunit, U2AF-59)
- prp39 (U1 snRNP-associated protein Prp39)
- rpl3001 (60S ribosomal protein eL30)
- slu7 (splicing factor Slu7)
- uaf2 (U2 auxiliary factor small subunit Uaf2)
- usp103 (U1 snRNP-associated protein Usp103)

GO term: pre-mRNA binding
Binding to a pre-messenger RNA (pre-mRNA), an intermediate molecule between DNA and protein that may contain introns and, at least in part, encodes one or more proteins. Introns are removed from pre-mRNA to form a mRNA molecule.
Identifier: GO:0036002
Parent terms: is a RNA binding
Child terms with annotated genes: pre-mRNA 5'-splice site binding (2); pre-mRNA 3'-splice site binding (3); pre-mRNA intronic binding (2)
